Organism: Homo sapiens
Source: Probes & Drugs

Targets (11):
- CRHR2 (corticotropin releasing hormone receptor 2): biochemical pActivity 5.34
- CRHBP (corticotropin releasing hormone binding protein): biochemical pActivity 5.34
- POLB (DNA polymerase beta): biochemical pActivity 4.65
- ALDH1A1 (aldehyde dehydrogenase 1 family member A1): biochemical pActivity 4.6
- MAPT (microtubule associated protein tau): biochemical pActivity 4.62
- KMT2A (lysine methyltransferase 2A): biochemical pActivity 4.6
- GAA (alpha glucosidase): biochemical pActivity 4.7
- USP2 (ubiquitin specific peptidase 2): biochemical pActivity 4.9
- KDM4E (lysine demethylase 4E): biochemical pActivity 4.5
- MEN1 (menin 1): biochemical pActivity 4.6
- TGR: biochemical pActivity 5.0

Compound: WAY-336753
